Organism: Caenorhabditis elegans
Source: WormEnrichr library GO Cellular Component GeneRIF Predicted zscore
Set type: genes predicted for the term from their co-expression with genes already linked to it

Genes (200):
swan-1, rad-54.L2, ung-1, scc-3, bmk-1, attf-2, rpa-1, scc-1, B0205.1, rif-1.1, Y119C1A.1, let-418, nasp-2, snpc-4, pole-1, mcm-3, C01G6.3, ndc-80, rod-1, C35E7.5, cec-8, ubr-5, F13A7.14, T05H10.4, ulp-2,
pola-1, mcm-4, mel-28, mis-12, gcn-2, clsp-1, orc-4, cec-5, hrpf-2, hasp-1, ergo-1, mcd-1, cdt-1, top-2, mep-1, teg-4, set-2, nfi-1, F33H2.3, knl-2, chdp-1, penr-1, panl-3, gfl-1, hel-1,
mes-4, rsp-2, ced-4, spdl-1, kle-2, npp-8, swsn-4, F12F6.1, tam-1, spt-16, lin-49, nrde-3, phf-10, ythc-2, npp-10, gsox-1, nrd-1, emb-5, pbrm-1, hsr-9, hira-1, mcm-7, hcp-1, vrk-1, C50F2.2,
sftb-1, dnsn-1, set-1, swsn-7, dcr-1, trr-1, alg-2, smc-4, mcm-10, cfim-2, atm-1, rha-1, cec-6, bub-3, rgr-1, npp-5, pig-1, cdk-1, lin-65, cyk-4, cht-1, zen-4, dscc-1, ddx-17, ctr-9,
lin-38, smgl-2, mes-3, set-21, unc-37, spt-5, sex-1, lin-53, C39B5.2, ccar-1, dsh-2, apr-1, skp-1, npp-21, aspm-1, pcn-1, swsn-2.2, plk-1, lin-35, cdc-5L, dpy-28, T07F8.4, ccep-97, jhdm-1, hcp-4,
brc-1, npp-3, xnp-1, spr-5, smrd-1, asd-1, gfi-3, npp-6, pcmd-1, swsn-6, tba-1, ctf-4, hcp-6, sur-2, lex-1, sin-3, tim-1, rnp-6, capg-2, ani-1, dpy-26, pqe-1, isw-1, cdl-1, mig-14,
mtr-4, evl-14, sdc-1, icp-1, lsd-1, apc-1, inx-3, F54D5.5, ZK1053.4, citk-2, gei-6, ced-9, brf-1, syf-3, fcd-2, citk-1, npp-15, F16B12.6, bltp-2, pri-1, cya-1, apc-17, swsn-9, tebp-1, rnr-1,
kbp-2, rig-4, snfc-5, htz-1, rpb-2, adr-1, athp-2, efl-1, gpr-2, cyb-1, xpo-1, prp-8, div-1, capg-1, hcf-1, epg-2, knl-1, him-1, smc-3, gon-4, sas-4, unc-40, sna-2, lin-54, ppm-1.D

Gene set: nuclear heterochromatin (GO:0005720)
